GO term: protein phosphatase binding
Species: Candida parapsilosis CDC317
Database: Gene Ontology annotations
Description: Binding to a protein phosphatase.
Identifier: GO:0019903
Parent terms: is a phosphatase binding
Aspect: molecular function
Evidence codes: IEA electronic annotation

Genes annotated directly (2):
- CPAR2_704240 (uncharacterized protein): enables, IEA
- CPAR2_203380 (uncharacterized protein): enables, IEA
